# podocyte foot (GO:0098846)

Organism: Homo sapiens
Source: miEAA, GO Annotations indirect mature

microRNAs (18):
- hsa-miR-1226-3p
- hsa-miR-1238-3p
- hsa-miR-1304-3p
- hsa-miR-204-5p
- hsa-miR-211-5p
- hsa-miR-27b-3p
- hsa-miR-4676-5p
- hsa-miR-4755-5p
- hsa-miR-484
- hsa-miR-5006-3p
- hsa-miR-521
- hsa-miR-575
- hsa-miR-623
- hsa-miR-670-3p
- hsa-miR-6780a-3p
- hsa-miR-6832-3p
- hsa-miR-6881-3p
- hsa-miR-7111-3p
